Gene list: instar larval development (GO:0002168)
Species: Drosophila melanogaster
Database: FlyEnrichr library GO Biological Process 2018
Set type: genes annotated to a Gene Ontology biological process

Genes (56):
- AdamTS-A (ADAM metallopeptidase with thrombospondin type 1 motif A)
- Alh (Alhambra)
- ash2 (absent, small, or homeotic discs 2)
- bel (belle)
- blp (black pearl)
- bs (blistered)
- BthD (BthD selenoprotein)
- btsz (bitesize)
- caps (capricious)
- chic (chickadee)
- Cht2 (Chitinase 2)
- CrebA (Cyclic-AMP response element binding protein A)
- D (Dichaete)
- Dad (Daughters against dpp)
- deltaCOP (Coat Protein (coatomer) delta)
- dlg1 (discs large 1)
- ecd (ecdysoneless)
- egl (egalitarian)
- eIF4A (eukaryotic translation initiation factor 4A)
- Eip63E (Ecdysone-induced protein 63E)
- Elp3 (Elongator complex protein 3)
- Eogt (EGF-domain O-GlcNAc transferase)
- gammaCOP (Coat Protein (coatomer) gamma)
- hh (hedgehog)
- jar (jaguar)
- krz (kurtz)
- l(2)gl (lethal (2) giant larvae)
- Lcp1 (Larval cuticle protein 1)
- Lcp2 (Larval cuticle protein 2)
- Lcp3 (Larval cuticle protein 3)
- Lcp65Ab1 (Lcp65Ab1)
- Lcp9 (Larval cuticle protein 9)
- Mes2 (Mesoderm-expressed 2)
- Mmp1 (Matrix metalloproteinase 1)
- nvd (neverland)
- ouib (ouija board)
- Pi3K92E (Phosphatidylinositol 3-kinase 92E)
- Pten (Phosphatase and tensin homolog)
- Pu (Punch)
- Raf (Raf oncogene)
- Ras85D (Ras oncogene at 85D)
- rho (rhomboid)
- Sar1 (Secretion-associated Ras-related 1)
- sas (stranded at second)
- scrib (scribble)
- Sec13 (Secretory 13)
- Sec23 (Secretory 23)
- Ser (Serrate)
- Set2 (SET domain containing 2)
- SPARC (Secreted protein, acidic, cysteine-rich)
- SrpRbeta (Signal recognition particle receptor beta)
- Surf1 (Surfeit 1)
- Top1 (Topoisomerase 1)
- Torsin (torsin)
- trn (tartan)
- wech (wech)
